microRNA set: chemosensory behavior
Species: Mus musculus
Database: miEAA, miRPathDB GO Biological process mature

microRNAs (1):
- mmu-miR-211-5p
